Yersinia pseudotuberculosis IP 32953: curated Gene Ontology annotations
Source: UniProt-GOA
Evidence codes: EXP inferred from experiment; IMP mutant phenotype; IPI physical interaction; ISS sequence or structural similarity

DNA-binding transcription repressor activity (molecular function, GO:0001217)
- phoP (Response regulator protein): enables, IPI with RefSeq:NC_005810.1 PMID:21966533

dethiobiotin synthase activity (molecular function, GO:0004141)
- bioD (ATP-dependent dethiobiotin synthetase BioD): enables, ISS

magnesium ion binding (molecular function, GO:0000287)
- cof (HMP-PP phosphatase): enables, ISS

phosphatase activity (molecular function, GO:0016791)
- cof: enables, ISS

protein binding (molecular function, GO:0005515)
- yscO (Yop proteins translocation protein O): enables, IPI with UniProtKB:O85239 PMID:16794578

protein homodimerization activity (molecular function, GO:0042803)
- hemF (Oxygen-dependent coproporphyrinogen-III oxidase): enables, ISS

protein-exporting ATPase activity (molecular function, GO:0008564)
- sctN (Type 3 secretion system ATPase): enables, ISS

protoporphyrin ferrochelatase activity (molecular function, GO:0004325)
- efeB (Deferrochelatase): enables, ISS

ribonucleoside triphosphate phosphatase activity (molecular function, GO:0017111)
- YPTB0597 (Inosine/xanthosine triphosphatase): enables, ISS

tRNA (cytidine(32)-2'-O-ribose)-methyltransferase activity (molecular function, GO:0106339)
- trmJ (tRNA (cytidine/uridine-2'-O-)-methyltransferase TrmJ): enables, ISS

tRNA (cytidine(32)/uridine(32)-2'-O-ribose)-methyltransferase activity (molecular function, GO:0160206)
- trmJ: enables, ISS

transaldolase activity (molecular function, GO:0004801)
- tal (Transaldolase): enables, ISS

transcription cis-regulatory region binding (molecular function, GO:0000976)
- phoP: enables, IPI with RefSeq:NC_005810.1 PMID:21966533

negative regulation of DNA-templated transcription (biological process, GO:0045892)
- iscR (HTH-type transcriptional regulator IscR): involved in, EXP PMID:24945271

translocation of peptides or proteins into host (biological process, GO:0042000)
- pYV0082 (Type 3 secretion system needle filament protein): involved in, IMP PMID:17071752

cell outer membrane (cellular component, GO:0009279)
- yadA (Adhesin YadA): located in, ISS

cell surface (cellular component, GO:0009986)
- yadA: located in, ISS

cytoplasm (cellular component, GO:0005737)
- sctN: located in, ISS
- sctL (Type 3 secretion system stator protein): located in, ISS
- sdhE (FAD assembly factor SdhE): located in, ISS
- trmJ: located in, ISS

extracellular region (cellular component, GO:0005576)
- yopJ (Serine/threonine-protein acetyltransferase YopJ): located in, ISS
- sctE (Type 3 secretion system translocon protein SctE): located in, EXP PMID:15784589
- sctB (Type 3 secretion system translocon protein SctB): located in, EXP PMID:22910185; located in, EXP PMID:21965570
- yscH (Type 3 secretion system regulator YopR): located in, EXP PMID:10209737

host cell membrane (cellular component, GO:0033644)
- sctE: located in, EXP PMID:23297383
- sctB: located in, EXP PMID:25684661; located in, EXP PMID:23297383

periplasmic space (cellular component, GO:0042597)
- ugpB (sn-glycerol-3-phosphate-binding periplasmic protein UgpB): located in, ISS
- zraP (Signaling pathway modulator ZraP): located in, ISS

plasma membrane (cellular component, GO:0005886)
- gdx (Guanidinium exporter): located in, ISS
- ugpA (sn-glycerol-3-phosphate transport system permease protein UgpA): located in, ISS
- lsrA (Autoinducer 2 import ATP-binding protein LsrA): located in, ISS
- ugpE (sn-glycerol-3-phosphate transport system permease protein UgpE): located in, ISS
- corA (Magnesium transport protein CorA): located in, ISS

protein-DNA complex (cellular component, GO:0032993)
- phoP: part of, IPI with RefSeq:NC_005810.1 PMID:21966533
